Organism: Schizosaccharomyces pombe
Source: Gene Ontology annotations
Aspect: biological process
Evidence codes: ISS sequence or structural similarity

Genes annotated directly (1):
- SPOM_SPAC1002.07C (N-acetyltransferase Ats1): involved in, ISS

GO term: putrescine catabolic process
The chemical reactions and pathways resulting in the breakdown of putrescine, 1,4-diaminobutane; putrescine is the metabolic precursor of spermidine and spermine.
Identifier: GO:0009447
Synonyms: putrescine breakdown; putrescine catabolism; putrescine degradation
Parent terms: is a polyamine catabolic process; is a putrescine metabolic process
